# RIPK1 (receptor interacting serine/threonine kinase 1)

Organism: Homo sapiens
Source: KEA3, PIPs library
Content: binding partners predicted by PIPs

Interacting proteins (47):
- ACTG1 (actin gamma 1)
- BCL10 (BCL10 immune signaling adaptor)
- BIRC2 (baculoviral IAP repeat containing 2)
- CASP1 (caspase 1)
- CASP2 (caspase 2)
- CASP8 (caspase 8)
- CASP9 (caspase 9)
- CFLAR (CASP8 and FADD like apoptosis regulator)
- CIITA (class II major histocompatibility complex transactivator)
- DAPK1 (death associated protein kinase 1)
- DAXX (death domain associated protein)
- DEDD (death effector domain containing)
- DEDD2 (death effector domain containing 2)
- EPHB1 (EPH receptor B1)
- EPHB2 (EPH receptor B2)
- ERBB2 (erb-b2 receptor tyrosine kinase 2)
- ERBB3 (erb-b2 receptor tyrosine kinase 3)
- FADD (Fas associated via death domain)
- FAS (Fas cell surface death receptor)
- FOS (Fos proto-oncogene, AP-1 transcription factor subunit)
- FOSL2 (FOS like 2, AP-1 transcription factor subunit)
- IKBKB (inhibitor of nuclear factor kappa B kinase subunit beta)
- IKBKE (inhibitor of nuclear factor kappa B kinase subunit epsilon)
- IRAK1 (interleukin 1 receptor associated kinase 1)
- KRT18 (keratin 18)
- MAPK3 (mitogen-activated protein kinase 3)
- NGFR (nerve growth factor receptor)
- PPID (peptidylprolyl isomerase D)
- RAD18 (RAD18 E3 ubiquitin protein ligase)
- RIGI (RNA sensor RIG-I)
- RIPK2 (receptor interacting serine/threonine kinase 2)
- RPS10 (ribosomal protein S10)
- RRAS (RAS related)
- SHC3 (SHC adaptor protein 3)
- SORD (sorbitol dehydrogenase)
- STAT1 (signal transducer and activator of transcription 1)
- STK38 (serine/threonine kinase 38)
- THOC1 (THO complex subunit 1)
- TNFRSF10A (TNF receptor superfamily member 10a)
- TNFRSF10B (TNF receptor superfamily member 10b)
- TNFRSF1A (TNF receptor superfamily member 1A)
- TNFRSF21 (TNF receptor superfamily member 21)
- TNFRSF25 (TNF receptor superfamily member 25)
- TNFSF12 (TNF superfamily member 12)
- TRADD (TNFRSF1A associated via death domain)
- TRAF1 (TNF receptor associated factor 1)
- TRAF2 (TNF receptor associated factor 2)
